Organism: Mus musculus
Source: miEAA, miRWalk GO mature

microRNAs (8):
- mmu-miR-136-5p
- mmu-miR-425-5p
- mmu-miR-15a-5p
- mmu-miR-181a-5p
- mmu-miR-34b-5p
- mmu-miR-7b-5p
- mmu-miR-301b-3p
- mmu-miR-541-5p

microRNA set: GO0001961 positive regulation of cytokine mediated signaling pathway
